Organism: Homo sapiens
Source: Harmonizome dataset ENCODE Transcription Factor Binding Site Profiles (part 1 of 2)
Set type: transcription factor binding site profile
Association: gene-transcription factor binding site profile associations by binding of transcription factor near transcription start site of gene in cell line
Measurement: transcription factor DNA-binding by ChIP-seq

Genes (6100):
AAAS AAGAB AAK1 AAMDC AAR2 AARS1 AARS2 AASDH AATF ABCA11P ABCA7 ABCB10 ABCB6 ABCB8 ABCC10 ABCC5 ABCE1 ABCF2 ABCF3 ABHD11 ABHD13 ABHD14A ABHD14A-ACY1 ABHD14B ABHD17B
ABHD18 ABHD3 ABHD5 ABI1 ABITRAM ABRAXAS2 ABT1 ACACA ACAD10 ACAD8 ACAD9 ACADM ACADSB ACADVL ACAP2 ACAP3 ACAT1 ACAT2 ACBD3 ACBD5 ACBD6 ACHE ACIN1 ACOT13 ACOT7
ACOX1 ACP1 ACP2 ACSF3 ACSL3 ACTB ACTG1 ACTL6A ACTMAP ACTR1B ACTR2 ACTR3 ACTR6 ACTR8 ACVRL1 ACY1 ACYP2 ADAM10 ADAM17 ADAMTS3 ADAMTSL4 ADAR ADARB1 ADAT1 ADAT2
ADAT3 ADCK1 ADGRE5 ADGRF3 ADH5 ADI1 ADIPOR1 ADIPOR2 ADK ADNP ADO ADPGK ADPRM ADPRS ADRM1 ADSL ADSS2 AEN AFF1 AFF4 AFG1L AFG2A AFG2B AFG3L1P AFG3L2
AFMID AGA AGAP3 AGBL3 AGBL5 AGGF1 AGK AGL AGO3 AGPAT2 AGPAT5 AGPS AHCTF1 AHI1 AHI1-DT AHSA1 AHSA2P AIDA AIFM1 AIG1 AIMP1 AIMP2 AIRIM AKAP1 AKAP10
AKAP8 AKAP8L AKAP9 AKIRIN1 AKIRIN2 AKR1A1 AKR7A2 AKT1S1 ALDH16A1 ALDOC ALG10 ALG13 ALG2 ALG3 ALG5 ALG6 ALG8 ALKBH1 ALKBH2 ALKBH4 ALKBH5 ALKBH7 ALYREF AMD1 AMDHD2
AMH AMN1 AMPD2 AMZ2 AMZ2P1 ANAPC1 ANAPC10 ANAPC11 ANAPC13 ANAPC15 ANAPC16 ANAPC2 ANAPC5 ANAPC7 ANGEL1 ANGEL2 ANKHD1 ANKHD1-EIF4EBP3 ANKIB1 ANKLE2 ANKMY2 ANKRA2 ANKRD12 ANKRD13C ANKRD13C-DT
ANKRD13D ANKRD17 ANKRD24 ANKRD34A ANKRD37 ANKRD40 ANKRD45 ANKRD49 ANKRD50 ANKS1A ANKZF1 ANLN ANO6 ANP32A ANP32B ANP32E ANTKMT ANXA11 ANXA2 ANXA2R ANXA7 AOPEP AP1AR AP1G1 AP1G2
AP1M1 AP2A1 AP2B1 AP2S1 AP3B1 AP3M1 AP3S1 AP3S2 AP4B1 AP4E1 AP4M1 AP4S1 AP5M1 AP5S1 AP5Z1 APBA3 APBB3 APC APEX1 APEX2 APIP APLP2 APOBEC3B APOBEC3C APOE
APOM APPBP2 APRT APTX AQP8 AQR ARAF ARCN1 AREL1 ARF1 ARF4 ARF6 ARFGAP2 ARFGAP3 ARFGEF2 ARFIP1 ARFIP2 ARGFXP2 ARHGAP1 ARHGAP11A ARHGAP4 ARHGDIA ARHGEF1 ARHGEF2 ARID1A
ARID1B ARID2 ARID3B ARID4A ARID4B ARIH1 ARIH2 ARIH2OS ARK2N ARL1 ARL14EP ARL15 ARL16 ARL2 ARL2-SNX15 ARL4A ARL5A ARL5B ARL6IP1 ARL6IP4 ARL6IP6 ARL8B ARMC1 ARMC10 ARMC5
ARMC6 ARMC8 ARMH3 ARNT ARPC1A ARPC1B ARPC3 ARPC4 ARPC4-TTLL3 ARPC5 ARPC5L ARRDC1-AS1 ARRDC2 ARRDC3 ARSK ART5 ARV1 ASAH1 ASAH2B ASB16-AS1 ASB3 ASB6 ASB7 ASCC1 ASCC3
ASF1A ASF1B ASH1L ASH2L ASIC4 ASL ASNS ASPM ASPSCR1 ASXL1 ASXL2 ATAD2 ATAD2B ATAD3A ATAD3B ATAD5 ATE1 ATF1 ATF2 ATF4 ATF5 ATF6 ATF7 ATF7IP2 ATG10
ATG101 ATG12 ATG13 ATG14 ATG3 ATG4A ATG4C ATG4D ATG5 ATG9A ATL2 ATL3 ATM ATOX1 ATP11B ATP13A1 ATP1A1 ATP23 ATP2A2 ATP2A3 ATP2C1 ATP5F1B ATP5F1C ATP5F1E ATP5IF1
ATP5MC1 ATP5MC2 ATP5MC3 ATP5ME ATP5MF ATP5MF-PTCD1 ATP5MG ATP5MK ATP5PB ATP5PD ATP5PF ATP5PO ATP6V0A2 ATP6V0B ATP6V0C ATP6V0D1 ATP6V1A ATP6V1C1 ATP6V1D ATP6V1E1 ATP6V1F ATP6V1G1 ATP6V1G2 ATP6V1H ATPSCKMT
ATR ATRAID ATRIP ATRN ATXN1L ATXN2 ATXN2L ATXN7L2 ATXN7L3 AUNIP AUP1 AURKA AURKAIP1 AXDND1 AZI2 AZIN1 B2M B3GALNT2 B3GALT4 B3GALT6 B3GAT3 B4GALT3 B4GALT7 B9D1 BACC1
BAG2 BAG4 BAGE BAGE2 BAGE3 BAGE4 BAGE5 BAHCC1 BAIAP2 BAK1 BANF1 BANP BAZ1A BAZ1B BAZ2A BAZ2B BBIP1 BBLN BBS1 BBS10 BBS4 BBS5 BCAP29 BCAS2 BCAT1
BCAT2 BCDIN3D BCL2L12 BCL2L13 BCL6 BCL7B BCL7C BCLAF1 BCOR BCR BDNF-AS BDP1 BECN1 BET1L BFAR BHLHE40 BICD2 BICDL3P BIRC2 BIRC5 BIRC6 BKGD BLCAP BLM BLOC1S2
BLOC1S3 BLOC1S5 BLOC1S5-TXNDC5 BLOC1S6 BLTP2 BLTP3A BLVRB BMP2K BMPR1A BMS1 BMS1P4 BNIP2 BOD1L1 BOLA3 BOLA3-DT BORCS5 BORCS7 BORCS7-ASMT BORCS8 BORCS8-MEF2B BPGM BPHL BPTF BRAF BRAP
BRAT1 BRCA1 BRCA2 BRCC3 BRD8 BRD9 BRF2 BRIP1 BRIX1 BRK1 BRMS1L BROX BRPF1 BRWD1 BRWD1-AS1 BSDC1 BSG BST2 BTAF1 BTBD1 BTBD10 BTBD19 BTD BTF3 BTF3L4
BTG1 BTG2 BTG3 BTK BUB1 BUB1B BUB3 BUD13 BUD23 BUD31 BYSL BZW1 BZW2 C10orf71 C10orf95 C11orf21 C11orf24 C11ORF48 C11orf58 C11orf65 C11orf71 C12orf57 C14orf119 C14orf39 C15orf40
C15orf61 C16orf46 C16orf95 C17orf75 C18ORF21 C18orf32 C19orf25 C19orf48P C19orf53 C19orf73 C1D C1GALT1 C1GALT1C1 C1orf174 C1orf216 C1orf35 C1orf50 C1orf52 C1orf53 C1orf74 C1RL C1RL-AS1 C21orf58 C22orf39 C22orf46P
C2CD3 C2CD5 C2orf42 C2orf66 C2orf68 C2orf76 C3orf38 C4orf33 C4orf46 C5AR2 C5orf15 C5orf22 C5orf24 C5orf34 C6orf120 C6orf52 C6orf62 C6orf89 C8orf33 C8orf44 C8orf44-SGK3 C8orf76 C8orf82 C9orf163 C9orf40
C9orf43 C9orf78 C9orf85 CA1 CA5BP1 CA8 CAAP1 CAB39 CAB39L CACNB3 CACTIN CACYBP CAD CAGE1 CAHM CALCOCO1 CALM1 CALM2 CALR CALU CAMTA1 CAMTA2 CAND1 CANX CAP1
CAPN15 CAPN7 CAPNS1 CAPRIN1 CAPZA1 CAPZB CARD8 CARD8-AS1 CARD9 CARF CARHSP1 CARS1 CASC3 CASD1 CASKIN2 CASP2 CASS4 CAT CATSPER2P1 CATSPERD CBFA2T3 CBFB CBLL1 CBLN3 CBR4
CBX3 CBX3P2 CBX5 CC2D1B CCAR1 CCAR2 CCDC102B CCDC12 CCDC121 CCDC124 CCDC127 CCDC134 CCDC137 CCDC138 CCDC14 CCDC142 CCDC15 CCDC157 CCDC174 CCDC18 CCDC180 CCDC24 CCDC25 CCDC43 CCDC47
CCDC51 CCDC57 CCDC59 CCDC6 CCDC7 CCDC71L CCDC77 CCDC78 CCDC8 CCDC80 CCDC82 CCDC85B CCDC88A CCDC9 CCDC90B CCDC97 CCN1 CCNA2 CCNB1 CCNB1IP1 CCNB2 CCNC CCND3 CCNDBP1 CCNE1
CCNG1 CCNG2 CCNH CCNI CCNJ CCNK CCNL1 CCNL2 CCNT1 CCNT2 CCRL2 CCSER2 CCT2 CCT3 CCT4 CCT5 CCT6A CCT6A2P CCT6B CCT7 CCT8 CD164 CD2AP CD2BP2 CD320
CD46 CD55 CD58 CD59 CD63 CD68 CD69 CDADC1 CDC123 CDC14A CDC20 CDC23 CDC26 CDC27 CDC34 CDC37 CDC37L1 CDC42 CDC42EP1 CDC42SE2 CDC45 CDC50A CDC5L CDC6 CDC7
CDC73 CDCA4 CDCA5 CDCA7 CDCA8 CDH24 CDK1 CDK10 CDK11A CDK11B CDK12 CDK13 CDK19 CDK2 CDK4 CDK5RAP1 CDK5RAP2 CDK5RAP3 CDK6 CDKAL1 CDKL3 CDKN2AIP CDKN2C CDKN2D CDNF
CEBPB CEBPE CEBPZ CEL CELF3 CELSR3 CEMP1 CENPA CENPBD1P CENPC CENPF CENPH CENPK CENPL CENPM CENPN CENPO CENPP CENPQ CENPS CENPS-CORT CENPT CENPU CEP120 CEP135
CEP170 CEP192 CEP250 CEP295 CEP350 CEP43 CEP44 CEP57 CEP57L1 CEP63 CEP68 CEP70 CEP76 CEP83 CEP85 CEP85L CEP95 CEPT1 CERS5 CES2 CETN3 CFAP20 CFAP298 CFAP410 CFAP418
CFAP57 CFAP68 CFL1 CFLAR CGGBP1 CHAC2 CHAMP1 CHCHD1 CHCHD10 CHCHD2 CHCHD4 CHCHD5 CHCHD7 CHD1L CHD2 CHD4 CHD8 CHD9 CHEK1 CHERP CHM CHMP1B CHMP2A CHMP3 CHMP4A
CHP1 CHPT1 CHRAC1 CHST2 CHTF8 CHTOP CHUK CIAO2A CIAO2B CIAO3 CIAPIN1 CIDECP1 CIP2A CIRBP CIRBP-AS1 CISD1 CISD2 CITED2 CITED4 CKAP2 CKAP5 CKLF CKLF-CMTM1 CKS1B CKS2
CLASP1 CLASP2 CLASRP CLCC1 CLCN2 CLCN3 CLCN6 CLCN7 CLDND2 CLHC1 CLIC4 CLINT1 CLIP1 CLK1 CLK2 CLK4 CLNS1A CLPB CLPP CLPTM1 CLPX CLSPN CLTA CLTC CMAS
CMBL CMC1 CMC2 CMC4 CMKLR1 CMPK1 CMSS1 CMTM3 CMTR1 CMTR2 CNBP CNNM3 CNOT1 CNOT10 CNOT11 CNOT2 CNOT4 CNOT6 CNOT6L CNOT7 CNOT8 CNP CNPPD1 CNPY2 CNPY3
CNPY4 CNST COA1 COA4 COA5 COA6 COA7 COASY COG1 COG2 COG3 COG4 COG5 COG7 COG8 COIL COL6A4P1 COLGALT2 COMMD10 COMMD2 COMMD3 COMMD3-BMI1 COMMD4 COMMD9 COMT
COP1 COPA COPB1 COPB2 COPE COPG1 COPS2 COPS3 COPS4 COPS5 COPS6 COPS7B COPS8 COPZ1 COQ10B COQ2 COQ3 COQ4 COQ5 COQ6 COQ7 COQ8A COQ9 CORO1C COX11
COX15 COX17 COX18 COX19 COX20 COX4I1 COX5A COX5B COX6A1 COX6B1 COX6C COX7A2 COX7A2L COX7B COX7C COX8A COXFA4 CPAP CPEB2 CPED1 CPNE1 CPOX CPPED1 CPQ CPSF1
CPSF2 CPSF3 CPSF4 CPSF6 CPSF7 CPT2 CPTP CPXM1 CR1L CRADD CRAT CRBN CRCP CREB1 CREB3L4 CREBL2 CREBRF CREBZF CREG1 CRELD1 CREM CRIPT CRK CRKL CRLF3
CRLS1 CRPPA CRTAP CRY1 CRYZ CS CSDE1 CSE1L CSKMT CSNK1A1 CSNK1D CSNK1G1 CSNK1G3 CSNK2A1 CSPP1 CSRNP2 CSTB CSTF1 CSTF2T CSTF3 CTBS CTCF CTDNEP1 CTDSP1 CTDSP2
CTDSPL2 CTNNB1 CTNND1 CTPS1 CTR9 CTSA CTSC CTTN CTU1 CTU2 CTXN1 CUEDC2 CUL1 CUL2 CUL3 CUL4A CUL5 CUL7 CUL9 CUTC CWC15 CWC22 CWC25 CWC27 CWF19L1
CWF19L2 CXCL2 CXCL3 CYB561A3 CYB561D1 CYB5B CYB5D1 CYB5D2 CYB5R5 CYBA CYBC1 CYC1 CYCS CYP20A1 CYP2R1 CYP3A5 CYP4V2 CYP51A1 CYREN CYSRT1 CYSTM1 CYTH1 CYTH2 CZIB DAAM1
DAB2 DAGLB DALRD3 DANCR DAP DAP3 DARS1 DARS2 DAZAP1 DAZAP2 DBF4 DBI DBNL DBR1 DBT DCAF10 DCAF11 DCAF12 DCAF13 DCAF16 DCAF17 DCAF6 DCAF7 DCAF8 DCAKD
DCDC1 DCLRE1A DCLRE1B DCLRE1C DCP1A DCP2 DCPH1 DCPS DCTN4 DCTN5 DCTN6 DCTPP1 DCUN1D5 DCXR DDAH2 DDB1 DDHD2 DDI2 DDIAS DDIT3 DDIT4 DDOST DDRGK1 DDX1 DDX11
DDX17 DDX18 DDX19A DDX20 DDX21 DDX23 DDX24 DDX25 DDX28 DDX31 DDX39A DDX39B DDX3X DDX41 DDX42 DDX46 DDX49 DDX5 DDX50 DDX51 DDX52 DDX54 DDX55 DDX56 DDX59
DDX6 DECR1 DEDD2 DEGS1 DEK DELE1 DENND4A DENND5A DENND6A DENR DEPDC1 DEPDC1B DEPDC5 DERL1 DERL2 DESI1 DESI2 DGAT1 DGCR2 DGCR6L DGCR8 DGUOK DHCR24 DHDDS DHFR
DHFR2 DHPS DHRS11 DHRS12 DHRS13 DHRS3 DHX15 DHX29 DHX35 DHX36 DHX38 DHX40 DHX8 DHX9 DIABLO DIAPH1 DIAPH3 DIDO1 DIMT1 DIP2A DIPK2A DKC1 DLAT DLD DLEU1
DLEU2 DLG1 DLG4 DLGAP4 DLST DLX1 DMAC2 DMAC2L DMAP1 DMC1 DMTF1 DMXL1 DNA2 DNAAF10 DNAAF19 DNAAF2 DNAAF5 DNAAF6 DNAH14 DNAI4 DNAJA1 DNAJA2 DNAJA3 DNAJB1 DNAJB11
DNAJB12 DNAJB14 DNAJB2 DNAJB4 DNAJB6 DNAJB9 DNAJC1 DNAJC10 DNAJC11 DNAJC14 DNAJC16 DNAJC19 DNAJC2 DNAJC24 DNAJC25 DNAJC25-GNG10 DNAJC27 DNAJC27-AS1 DNAJC28 DNAJC3 DNAJC30 DNAJC4 DNAJC7 DNAJC8 DNAJC9
DNAJC9-AS1 DNASE1L1 DNASE1L2 DNLZ DNMT1 DNPH1 DNTTIP1 DNTTIP2 DOHH DOLK DOLPP1 DONSON DPAGT1 DPF2 DPH3 DPH5 DPH6 DPH7 DPM1 DPM3 DPP3 DPP8 DPP9 DPY19L3 DPY19L4
DPY30 DQX1 DR1 DRAM2 DRC8 DRC9 DRG1 DRG2 DROSHA DSCC1 DSCR4 DSCR8 DSE DSN1 DSTYK DTL DTWD1 DTWD2 DTYMK DUS2 DUS3L DUS4L DUSP1 DUSP12 DUSP28
DVL2 DXO DYNC1H1 DYNC1I2 DYNC1LI1 DYNC2I2 DYNLL1 DYNLRB1 DYNLT1 DYNLT2 DYNLT2B DYNLT4 DYRK1A DYRK1B DYRK3 DZIP3 E2F3 E2F4 E2F6 E2F8 E4F1 EAPP EARS2 EBAG9 EBNA1BP2
EBP ECD ECE2 ECHDC1 ECHS1 ECI1 ECI2 ECPAS ECSIT EDC3 EDC4 EDEM1 EDEM3 EDF1 EDRF1 EEA1 EED EEF1A1 EEF1AKMT1 EEF1AKMT2 EEF1AKMT3 EEF1B2 EEF1D EEF1E1 EEF1E1-BLOC1S5
EEF1G EEF2 EEF2K EEFSEC EFCAB7 EFR3A EFTUD2 EGFL7 EGLN2 EGR1 EHBP1L1 EHD1 EHMT1 EI24 EID1 EIF1 EIF1AD EIF1AX EIF1B EIF2A EIF2AK1 EIF2AK3 EIF2B1 EIF2B3 EIF2B4
EIF2B5 EIF2D EIF2S1 EIF2S2 EIF2S3 EIF3A EIF3D EIF3E EIF3G EIF3I EIF3J EIF3K EIF3L EIF3M EIF4A1 EIF4A2 EIF4A3 EIF4B EIF4E EIF4E2 EIF4EBP1 EIF4EBP2 EIF4EBP3 EIF4ENIF1 EIF4G2
EIF4G3 EIF4H EIF5 EIF5A EIF5B EIF6 EIPR1 ELAC2 ELAVL3 ELK4 ELL ELL3 ELMOD2 ELMOD3 ELOA ELOB ELOF1 ELOVL1 ELOVL5 ELOVL6 ELP1 ELP2 ELP3 ELP4 ELP5
ELP6 EMC1 EMC10 EMC2 EMC3 EMC4 EMC6 EMC7 EMC8 EMD EME1 EME2 EMG1 EMP3 EMSY ENDOG ENKUR ENO1 ENO1-AS1 ENOPH1 ENOSF1 ENSA ENTPD3-AS1 ENTR1 ENY2
EOGT EP300 EP400P1 EPB41L4A-AS1 EPB42 EPC1 EPC2 EPCIP-AS1 EPHB4 EPHX2 EPM2A EPM2AIP1 EPN1 EPOR EPRS1 EPS15 ERAL1 ERAP1 ERBB2 ERBIN ERC1 ERCC1 ERCC3 ERCC4 ERCC5
ERCC6 ERCC6L ERCC6L2 ERCC6L2-AS1 ERF ERGIC2 ERGIC3 ERI1 ERI2 ERLEC1 ERLIN1 ERMAP ERMARD ERO1B ERP29 ERV3-1 ESCO1 ESCO2 ESD ESF1 ESRRA ESS2 ESYT1 ESYT2 ETAA1
ETF1 ETFA ETFB ETFDH ETS2 ETV1 ETV2 ETV3 EWSR1 EXD1 EXO1 EXOC1 EXOC3L1 EXOC5 EXOC8 EXOG EXOSC10 EXOSC2 EXOSC3 EXOSC4 EXOSC6 EXOSC7 EXOSC8 EXOSC9 EXTL2
EYA3 EZH1 EZH2 EZR F11R F2RL3 FAABTP FAAP100 FABP5P3 FADD FADS1 FAF1 FAF2 FAHD1 FAHD2A FAM114A2 FAM117A FAM117B FAM120B FAM124B FAM131A FAM133B FAM135A FAM13A FAM149B1
FAM161B FAM168B FAM174C FAM177A1 FAM216A FAM219B FAM222B FAM227B FAM234A FAM3C FAM53C FAM76B FAM8A1 FAM91A1 FANCA FANCC FANCD2 FANCF FANCI FANCL FARSA FASN FASTK FASTKD2 FASTKD4
FASTKD5 FAU FBF1 FBL FBXL12 FBXL13 FBXL17 FBXL19 FBXL19-AS1 FBXL20 FBXL4 FBXL5 FBXL6 FBXL8 FBXL9P FBXO11 FBXO15 FBXO22 FBXO28 FBXO30 FBXO31 FBXO34 FBXO36 FBXO38 FBXO4
FBXO42 FBXO45 FBXO5 FBXO8 FBXO9 FBXW11 FBXW2 FBXW7 FBXW9 FCF1 FCHSD2 FDPS FDX2 FDXACB1 FDXR FECH FEM1A FEM1B FEN1 FER FERMT3 FGD6 FGFR1OP2 FGGY FH
FHOD1 FIBP FIRRM FIS1 FIZ1 FKBP14 FKBP2 FKBP5 FKBP8 FKBPL FLAD1 FLJ13224 FLJ21408 FLJ30679 FLJ37035 FLJ42351 FLNC FLOT2 FMC1 FNBP4 FNDC3A FNDC3B FNIP1 FNTA FOS
FOSB FOSL1 FOSL2 FOXJ3 FOXL2 FOXL2NB FOXN2 FOXO3 FOXO4 FOXRED1 FPGS FPR3 FRG1 FRG1BP FRS2 FSAF1 FSCN1 FTCD FTH1 FTL FTSJ1 FTSJ3 FTX FUBP1 FUBP3
FUCA2 FUNDC2 FURIN FUS FUT4 FXR1 FYCO1 FYRD1 FZD1 G3BP1 G3BP2 G6PC3 G6PD GAB2 GAB3 GABARAP GABPA GABPB1 GABPB1-IT1 GABPB2 GADD45A GADD45B GADD45G GADD45GIP1 GAK
GALE GALK2 GALNT11 GALNT5 GALNT7 GAN GANAB GANC GAPDH GAPVD1 GAR1 GARIN5A GARS1 GART GAS5 GATAD1 GATC GATD3 GBA1 GBA1LP GBE1 GCC1 GCFC2 GCLC GCN1
GDAP2 GDE1 GDF15 GDF9 GDI2 GEMIN5 GEMIN6 GEMIN7 GEMIN8 GEMIN8P4 GEN1 GFM1 GFM2 GFOD2 GFPT1 GGA2 GGA3 GGCT GGCX GGNBP2 GGPS1 GHITM GID8 GIN1 GINS3
GINS4 GK5 GLA GLB1 GLB1L GLCCI1 GLE1 GLG1 GLMN GLO1 GLOD4 GLRX2 GLRX3 GLS GLTPD2 GLUL GLYCTK GLYR1 GMCL1 GMEB1 GMEB2 GMNN GMPPB GMPS GNAI3
GNB1L GNB2 GNG3 GNG5 GNL2 GNL3 GNL3L GNPAT GNPDA2 GOLGA1 GOLGA2 GOLGA4 GOLGB1 GOLIM4 GOLPH3 GON4L GON7 GOPC GORAB GORASP2 GOSR1 GOSR2 GOT1 GOT2 GP1BB
GP6 GPAM GPATCH3 GPATCH8 GPBP1 GPBP1L1 GPHN GPHRA GPHRB GPN1 GPN2 GPN3 GPR107 GPR155 GPSM2 GPX4 GRB2 GRHPR GRK4 GRPEL1 GRPEL2 GRSF1 GRWD1 GSDMD GSE1
GSK3A GSK3B GSPT1 GSR GSS GSTCD GSTK1 GSTM4 GSTO1 GSTP1 GSTZ1 GTF2A1 GTF2A2 GTF2B GTF2E2 GTF2H1 GTF2H3 GTF2H5 GTF2I GTF3C2 GTF3C3 GTF3C4 GTF3C5 GTF3C6 GTPBP10
GTPBP2 GTPBP4 GTPBP8 GTSF1 GUCD1 GUF1 GUK1 GUSB GUSBP1 GUSBP2 GYPA GYPB GYPE GYS1 H1-0 H1-10 H1-10-AS1 H1-2 H1-3 H1-4 H1-5 H2AC1 H2AC11 H2AC12 H2AC13
H2AC15 H2AC16 H2AC17 H2AC20 H2AC21 H2AC25 H2AC4 H2AC6 H2AC7 H2AC8 H2AX H2AZ1 H2AZ2 H2BC1 H2BC11 H2BC12 H2BC13 H2BC15 H2BC17 H2BC18 H2BC21 H2BC26 H2BC4 H2BC5 H2BC7
H2BC8 H3-3A H3-3B H3C1 H3C10 H3C12 H3C13 H3C2 H3C4 H3P6 H4C1 H4C11 H4C12 H4C2 H4C3 H4C4 H4C5 H4C8 H4C9 HACD2 HACD3 HACL1 HADH HADHA HADHB
HAGH HAGHL HAPSTR1 HARBI1 HARS1 HARS2 HAT1 HAUS2 HAUS4 HAUS6 HAUS8 HAX1 HBBP1 HBP1 HBQ1 HBS1L HCCS HCFC1 HCFC1R1 HCG11 HCG18 HCG25 HDAC1 HDAC11 HDAC2
HDAC4 HDAC5 HDAC6 HDDC3 HDGFL2 HDHD2 HDLBP HEATR1 HEATR5A HEBP2 HECTD1 HECTD3 HECTD4 HELB HELQ HEMGN HEMK2 HEPH HERC1 HERC4 HERPUD1 HERPUD2 HES4 HES6 HEXA
HEXA-AS1 HEXD HEXIM1 HEXIM2 HFM1 HGS HHEX HIBADH HIF1A HIGD1A HIGD1B HIGD2A HIGD2B HINT1 HINT3 HIPK1 HIPK3 HIRA HIRIP3 HJURP HLCS HLTF HM13 HMBS HMG20A
HMGA1 HMGB1 HMGB2 HMGCL HMGN1 HMGN2 HMGN4 HMGXB3 HMGXB4 HMMR HMOX2 HMX3 HNRNPA0 HNRNPA1 HNRNPA1L2 HNRNPA1P10 HNRNPA2B1 HNRNPA3 HNRNPAB HNRNPD HNRNPDL HNRNPF HNRNPH1 HNRNPH2 HNRNPH3
HNRNPK HNRNPL HNRNPLL HNRNPM HNRNPR HNRNPU HNRNPUL1 HNRNPUL2 HNRNPUL2-BSCL2 HOMER1 HOXB2 HOXB4 HOXB9 HOXC4 HOXC5 HOXC6 HP1BP3 HPD HPS5 HPS6 HRC HROB HS1BP3 HS2ST1 HSD11B1L
HSD17B1 HSD17B11 HSD17B4 HSD3B7 HSDL2 HSF2BP HSP90AB1 HSP90B1 HSPA13 HSPA14 HSPA1L HSPA4 HSPA4L HSPA5 HSPA8 HSPA9 HSPD1 HSPE1 HSPE1-MOB4 HSPG2 HSPH1 HTATSF1 HTR5A HTRA2 HTT
HTT-AS HUS1 HYOU1 HYPK IARS1 IBA57 ICAM4 ICAM5 ICE1 ICE2 ID1 ID2 IDE IDH3B IDH3G IDI1 IER2 IER3 IER5 IFI27L1 IFNAR1 IFRD2 IFT122 IFT46 IFT56
IFT70B IFT74 IFT80 IGBP1 IGDCC4 IGF2BP1 IGF2BP3 IGF2R IGHMBP2 IK IKZF5 IL18RAP IL27RA IL40 IL4I1 ILF2 ILF3 ILK ILRUN IMMP1L IMMP2L IMMT IMP3 IMPA1 IMPDH2
INAFM1 INCENP ING1 ING2 ING3 ING4 ING5 INHA INHBE INIP INKA2 INO80 INO80C INO80E INPP5E INPP5K INSIG1 INTS1 INTS11 INTS12 INTS13 INTS14 INTS15 INTS2 INTS4
INTS5 INTS6 INTS6L INTS7 IPMK IPO11 IPO13 IPO4 IPO7 IPO9 IPPK IQCC IQCH IQCN IQGAP1 IQGAP2 IRAG1-AS1 IRAK4 IREB2 IRF2 IRF2BP2 IRF3 IRF7 ISCA1 ISCU
ISG20 ISG20L2 ISOC2 IST1 ISY1 ISY1-RAB43 ISYNA1 ITCH ITFG1 ITFG2 ITGA2B ITGAV ITGB1 ITGB1BP1 ITGB3BP ITGB5 ITM2A ITPKA ITPR1 ITPRID2 IVNS1ABP IWS1 IZUMO4 JAGN1 JARID2
JKAMP JMJD1C JMJD4 JMY JOSD2 JPT1 JPX JRKL JTB JUN JUNB JUND KANSL2 KANSL3 KARS1 KAT5 KAT6A KAT6B KAT7 KAT8 KATNA1 KATNB1 KBTBD2 KBTBD4 KCNC3
KCNK5 KCNMB3 KCNQ1OT1 KCTD10 KCTD13 KCTD2 KCTD20 KCTD3 KCTD5 KCTD7 KDELR2 KDM1A KDM3A KDM3B KDM4A KDM4C KDM4D KDM5A KDM5B KDM5C KDM8 KEAP1 KEL KGD4 KHDC4
KHDRBS1 KHK KHNYN KIAA0319L KIAA0586 KIAA0753 KIAA0825 KIAA1143 KIAA1586 KIAA1958 KICS2 KIF11 KIF14 KIF15 KIF18A KIF18B KIF20A KIF20B KIF21A KIF22 KIF24 KIF27 KIF2C KIF5B KIF9
KIFBP KIN KIZ KLC1 KLC4 KLF1 KLF10 KLF16 KLF6 KLF9 KLHDC10 KLHDC4 KLHDC8B KLHDC9 KLHL11 KLHL12 KLHL17 KLHL18 KLHL20 KLHL21 KLHL22 KLHL23 KLHL24 KLHL27 KLHL7
KLHL8 KMT2A KMT2C KMT2E KMT5A KMT5B KNL1 KNTC1 KPNA1 KPNA2 KPNA4 KPNA5 KPNA6 KPNB1 KPTN KRABD5 KRCC1 KRI1 KRIT1 KRT10-AS1 KRT18 KRT3 KRT77 KRT8 KRTAP10-6
KRTCAP2 KRTCAP3 KTI12 KYAT3 L2HGDH L3HYPDH LACTB2 LAGE3 LAMP1 LAMTOR1 LAMTOR2 LAMTOR5 LANCL2 LAPTM4A LARP1B LARP4 LARP7 LARS1 LARS2 LAS1L LASP1 LATS1 LBH LBR LBX2
LCA5 LCLAT1 LCMT2 LCOR LCORL LCP1 LDAH LDHA LDHB LDLR LEMD2 LEMD3 LENG1 LENG8 LENG9 LEO1 LEPROTL1 LETM1 LETMD1 LGALS1 LGALS8-AS1 LIAS LIG1 LIG3 LIG4
LIMS1 LIN28B LIN54 LIN7C LIN9 LINC00052 LINC00200 LINC00235 LINC00240 LINC00273 LINC00339 LINC00467 LINC00471 LINC00526 LINC01011 LINC01465 LINC01547 LINC01816 LINC02897 LINS1 LIPC LIPT1 LIPT2 LLPH LMAN1
LMAN2 LMBR1 LMBRD2 LMF2 LMLN LMNA LMNB1 LMO4 LMTK2 LNP1 LNPEP LNPK LNX2 LOC100128164 LOC100129361 LOC100129518 LOC100129917 LOC100130417 LOC100130691 LOC100131564 LOC100131691 LOC100132356 LOC100133091 LOC100133315 LOC100268168
LOC100270746 LOC100272217 LOC100287015 LOC100287042 LOC100288069 LOC100288842 LOC100289230 LOC100289361 LOC100289495 LOC100289511 LOC100289561 LOC100499484 LOC100505795 LOC100506083 LOC100506207 LOC100506469 LOC100506548 LOC100506746 LOC100506804 LOC100506844 LOC100507053 LOC100507217 LOC100507250 LOC100507346 LOC100507373
LOC100507377 LOC100507501 LOC100507557 LOC100507564 LOC100507634 LOC100630918 LOC100630923 LOC143666 LOC145783 LOC148413 LOC150776 LOC153684 LOC220729 LOC256880 LOC284865 LOC286059 LOC286190 LOC344967 LOC389247 LOC391322 LOC401052 LOC440600 LOC441666 LOC641746 LOC642852
LOC643201 LOC643770 LOC644656 LOC644961 LOC645513 LOC646862 LOC647323 LOC648691 LOC652276 LOC727710 LOC728613 LOC728743 LOC728752 LOC81691 LOC93622 LOH12CR2 LONP1 LOXL3 LPCAT3 LPIN2 LPXN LRBA LRCH3 LRFN4 LRIF1
LRIG2 LRP12 LRP5 LRP8 LRPAP1 LRPPRC LRR1 LRRC24 LRRC28 LRRC37A3 LRRC40 LRRC41 LRRC46 LRRC47 LRRC57 LRRC58 LRRC59 LRRCC1 LRRFIP2 LRSAM1 LRWD1 LSM1 LSM10 LSM14A LSM3
LSM4 LSM7 LSR LTAP1 LTN1 LTO1 LTV1 LUC7L LUC7L2 LUC7L3 LUZP1 LUZP6 LYAR LYL1 LYPLA2 LYPLAL1 LYRM2 LYRM7 LYSMD1 LYSMD3 LYST LYZL6 LZIC LZTR1 MACO1
MACROD1 MACROH2A1 MAD1L1 MAD2L1 MAD2L1BP MADD MAEA MAF1 MAFF MAGEF1 MAGOH MAGOHB MAGT1 MAIP1 MAK16 MALSU1 MAML1 MAN1A1 MAN1B1 MAN2A1 MAN2A2 MAN2C1 MANBAL MANEA MAP1LC3B
MAP1LC3B2 MAP2K1 MAP2K2 MAP2K5 MAP2K7 MAP3K12 MAP3K4 MAP3K5 MAP3K7 MAP4 MAP4K1 MAPDA MAPK1 MAPK14 MAPK1IP1L MAPK3 MAPK6 MAPK7 MAPK8IP3 MAPKAPK5 MAPKAPK5-AS1 MAPKBP1 MARCHF3 MARCHF6 MARCHF7
MARCKSL1 MARF1 MARS1 MARS2 MASTL MAT2A MATCAP2 MATR3 MAU2 MAZ MBD1 MBD3 MBD4 MBLAC1 MBLAC2 MBNL1 MBOAT7 MBTD1 MBTPS1 MBTPS2 MCCC2 MCCD1 MCEE MCF2L2 MCL1
MCM2 MCM3AP MCM4 MCM5 MCM6 MCM7 MCOLN1 MCPH1 MCRIP1 MCRIP2 MCRS1 MCTS1 MCTS2 MDC1 MDH1 MDH1B MDH2 MDM2 MDM4 MDN1 MEAF6 MECR MED1 MED11 MED13
MED15 MED17 MED18 MED20 MED21 MED22 MED23 MED24 MED25 MED26 MED28 MED29 MED4 MED7 MED8 MED9 MEF2D MEIG1 MEIOB MEIS2 MEMO1 MEPCE MESD METAP1 METAP1D
METAP2 METTL1 METTL13 METTL14 METTL15 METTL16 METTL18 METTL21A METTL25 METTL25B METTL26 METTL2A METTL2B METTL3 METTL4 METTL5 METTL8 METTL9 MFAP1 MFAP3 MFN1 MFN2 MFSD1 MFSD11 MFSD2B
MFSD8 MGA MGAT1 MGAT2 MGAT4B MGC72080 MGME1 MGST3 MIB2 MICALL2 MICOS10 MICOS10-NBL1 MICOS13 MICU1 MICU2 MID1IP1 MIDN MIEN1 MIER1 MIER2 MIF MIF4GD MIIP MIMS1 MINDY2
MINDY3 MINPP1 MIR106B MIR10A MIR1181 MIR1205 MIR1207 MIR1226 MIR1234 MIR1238 MIR1281 MIR1282 MIR1291 MIR1292 MIR1304 MIR1306 MIR130B MIR141 MIR142 MIR150 MIR1538 MIR1539 MIR181A2HG MIR182 MIR1908
MIR191 MIR194-1 MIR196A1 MIR200C MIR202 MIR21 MIR215 MIR223 MIR22HG MIR25 MIR301B MIR3124 MIR3143 MIR3153 MIR3175 MIR3178 MIR3184 MIR3187 MIR3188 MIR3189 MIR3190 MIR3191 MIR3193 MIR320A MIR3613
MIR3618 MIR3648-1 MIR3651 MIR3652 MIR3655 MIR3656 MIR3661 MIR3678 MIR3684 MIR3687-1 MIR3912 MIR3913-1 MIR3913-2 MIR3917 MIR3918 MIR3939 MIR3944 MIR423 MIR425 MIR4252 MIR4256 MIR4257 MIR4258 MIR4280 MIR4321
MIR4426 MIR4441 MIR4442 MIR4449 MIR4453 MIR4453HG MIR4466 MIR4467 MIR4479 MIR4505 MIR4515 MIR4519 MIR4521 MIR4522 MIR4523 MIR4638 MIR4646 MIR4647 MIR4651 MIR4658 MIR4678 MIR4687 MIR4690 MIR4706 MIR4707
MIR4716 MIR4721 MIR4727 MIR4729 MIR4736 MIR4738 MIR4740 MIR4741 MIR4745 MIR4751 MIR4754 MIR4757 MIR4761 MIR4766 MIR4781 MIR4784 MIR484 MIR611 MIR612 MIR632 MIR636 MIR639 MIR648 MIR659 MIR663A
MIR663B MIR7-3 MIR7-3HG MIR760 MIR762 MIR92B MIR93 MIR933 MIRLET7D MIRLET7I MIS12 MIS18A MITD1 MKKS MKNK1 MKNK2 MKRN1 MKRN2 MKRN3 MKS1 MLEC MLF2 MLH1 MLLT10 MLST8
MLX MMAA MMAB MMADHC MMGT1 MMS19 MMS22L MMUT MNAT1 MND1 MNT MOB1A MOB1B MOB3A MOCS3 MOGS MON1B MORC3 MORF4L1 MORF4L2 MOV10 MPC1 MPC2 MPDU1 MPHOSPH10
MPHOSPH6 MPI MPLKIP MPP1 MPPE1 MPV17 MRE11 MRFAP1 MRFAP1L1 MRGBP MRGPRE MRM1 MRM2 MRM3 MRNIP MRPL1 MRPL10 MRPL12 MRPL13 MRPL14 MRPL15 MRPL16 MRPL17 MRPL18 MRPL19
MRPL2 MRPL20 MRPL21 MRPL22 MRPL24 MRPL27 MRPL30 MRPL32 MRPL33 MRPL34 MRPL35 MRPL36 MRPL37 MRPL38 MRPL39 MRPL4 MRPL40 MRPL42 MRPL43 MRPL44 MRPL45P2 MRPL46 MRPL47 MRPL48 MRPL49
MRPL50 MRPL51 MRPL53 MRPL54 MRPL55 MRPL57 MRPL58 MRPL9 MRPS10 MRPS11 MRPS12 MRPS14 MRPS15 MRPS16 MRPS17 MRPS18A MRPS18C MRPS2 MRPS21 MRPS22 MRPS23 MRPS24 MRPS25 MRPS27 MRPS28
MRPS31 MRPS33 MRPS34 MRPS35 MRPS5 MRPS7 MRRF MRTO4 MS4A3 MSANTD2 MSANTD3 MSH2 MSH3 MSH4 MSH6 MSL2 MST1 MST1P2 MSTO1 MSTO2P MTA2 MTBP MTCH1 MTCH2 MTCP1
MTERF1 MTERF3 MTERF4 MTF1 MTF2 MTFMT MTFR1 MTFR1L MTFR2 MTG1 MTG2 MTHFD2 MTHFD2L MTHFR MTHFS MTHFSD MTIF2 MTMR10 MTMR12 MTMR14 MTMR2 MTMR4 MTMR9 MTNAP1 MTO1
MTOR MTPAP MTPN MTR MTRES1 MTREX MTRF1L MTRFR MTTP MTX1 MTX2 MUC1 MUL1 MUS81 MUTYH MVD MVK MXD1 MXD3 MYADM MYC MYCBP2 MYDGF MYH7B MYH9

Set: PML_K562_hg19_1
